Organism: Bos taurus
Source: Gene Ontology annotations
Aspect: biological process
Evidence codes: IEA electronic annotation

Genes annotated directly (1):
- SUPV3L1 (Suv3 like RNA helicase): involved in, IEA

GO term: mitochondrial mRNA surveillance
The set of processes involved in identifying and degrading messenger RNA (mRNA) within the mitochondrion.
Identifier: GO:0035946
Synonyms: mitochondrial aberrant RNA catabolic process; mitochondrial messenger RNA surveillance; mitochondrial mRNA quality control
Parent terms: is a mitochondrial mRNA catabolic process; is a mitochondrial RNA surveillance
